Gene list: Signaling by BMP
Species: Homo sapiens
Database: Harmonizome dataset Reactome Pathways 2024
Link: https://reactome.org/PathwayBrowser/#/R-HSA-201451
Set type: pathway
Association: protein-pathway associations from curated pathways
Measurement: association by literature curation

Genes (31):
- CER1 (cerberus 1, DAN family BMP antagonist)
- BMP10 (bone morphogenetic protein 10)
- SMURF1 (SMAD specific E3 ubiquitin protein ligase 1)
- BMPR1B (bone morphogenetic protein receptor type 1B)
- GDF2 (growth differentiation factor 2)
- SMAD6 (SMAD family member 6)
- BMPR1A (bone morphogenetic protein receptor type 1A)
- TGFBR3 (transforming growth factor beta receptor 3)
- UBE2D3 (ubiquitin conjugating enzyme E2 D3)
- AMH (anti-Mullerian hormone)
- BMPR2 (bone morphogenetic protein receptor type 2)
- ACVRL1 (activin A receptor like type 1)
- GREM2 (gremlin 2, DAN family BMP antagonist)
- ZFYVE16 (zinc finger FYVE-type containing 16)
- CHRDL1 (chordin like 1)
- SMAD7 (SMAD family member 7)
- INHA (inhibin subunit alpha)
- SMURF2 (SMAD specific E3 ubiquitin protein ligase 2)
- SMAD9 (SMAD family member 9)
- BMP2 (bone morphogenetic protein 2)
- SMAD5 (SMAD family member 5)
- FSTL1 (follistatin like 1)
- ACVR2A (activin A receptor type 2A)
- SKI (SKI proto-oncogene)
- SMAD1 (SMAD family member 1)
- UBE2D1 (ubiquitin conjugating enzyme E2 D1)
- NOG (noggin)
- AMHR2 (anti-Mullerian hormone receptor type 2)
- INHBA (inhibin subunit beta A)
- ACVR2B (activin A receptor type 2B)
- SMAD4 (SMAD family member 4)
